Dermal dendritic cell, Skin
Mus musculus, CellMarker 2.0

Cell Ontology: CL:0001006
Papers: Fate mapping analysis reveals a novel murine dermal migratory Langerhans-like cell population. eLife 2021 (PMID 33769279)
Tissue: Skin
Condition: normal

Marker genes (1):
- Cd207 (CD207 antigen): experiment (PMID 33769279)
